# REACTOME_SRC_ACTIVATES_STAT3_IN_A_QUANTITATIVE_MANNER_THROUGH_CADHERIN_11_CDH11_RAC1_AND_GP130_IL6ST

Organism: Homo sapiens
Source: MSigDB 2026.2.Hs, Reactome pathways

SRC activates STAT3 in a quantitative manner, through Cadherin-11 (CDH11), RAC1 and gp130 (IL6ST)

Members (23):
CTSS CDH1 CTNND1 CDH11 SRC UBA52 CDC42 CTSL FARP2 CTNNA1 RPS27A TIAM1 ELMO1 CTNNB1 VAV2 JUP CTSB CBLL1 UBC RAC1 DOCK1 ARHGEF4 UBB

Exact source: R-HSA-9958810
